GO term: histamine N-methyltransferase activity
Species: Xenopus laevis
Database: Gene Ontology annotations
Description: Catalysis of the reaction: S-adenosyl-L-methionine(1+) + histamine = N(tau)-methylhistamine + S-adenosyl-L-homocysteine + H+.
Identifier: GO:0046539
Parent terms: is a N-methyltransferase activity; is a S-adenosylmethionine-dependent methyltransferase activity
Aspect: molecular function
Evidence codes: IEA electronic annotation; ISS sequence or structural similarity

Genes annotated directly (2):
- hnmt.S (histamine N-methyltransferase S homeolog): enables, IEA; ISS
- hnmt.L (histamine N-methyltransferase L homeolog): enables, IEA; ISS
